Gene list: MP:0013795 abnormal colon goblet cell morphology
Species: Mus musculus
Database: Enrichr library MGI Mammalian Phenotype 2017
Set type: genes associated with a phenotype

Genes (10):
- Cftr (CF transmembrane conductance regulator)
- E2f4 (E2F transcription factor 4)
- Ednrb (endothelin receptor type B)
- Igf2bp1 (insulin-like growth factor 2 mRNA binding protein 1)
- Il2 (interleukin 2)
- Klf4 (Kruppel-like transcription factor 4 (gut))
- Lep (leptin)
- Nfil3 (nuclear factor, interleukin 3, regulated)
- Slc9a8 (solute carrier family 9 (sodium/hydrogen exchanger), member 8)
- Tcf7l2 (transcription factor 7 like 2, T cell specific, HMG box)
